LINC01907
Homo sapiens, Enrichr library lncHUB lncRNA Co-Expression

Set type: genes whose expression correlates most with the named gene across public RNA-seq samples
Resource: https://amp.pharm.mssm.edu/lnchub/

Genes (100):
- CX3CR1 (C-X3-C motif chemokine receptor 1)
- RFTN2 (raftlin family member 2)
- TMIGD3 (transmembrane and immunoglobulin domain containing 3)
- PROP1 (PROP paired-like homeobox 1)
- PCDHGB3 (protocadherin gamma subfamily B, 3)
- FCGR1A (Fc gamma receptor Ia)
- SMOX (spermine oxidase)
- PEA15 (proliferation and apoptosis adaptor protein 15)
- TMEM225 (transmembrane protein 225)
- SPACDR (sperm acrosome developmental regulator)
- BEND6 (BEN domain containing 6)
- FAM25C (family with sequence similarity 25 member C)
- ADAP2 (ArfGAP with dual PH domains 2)
- DLEU7 (deleted in lymphocytic leukemia 7)
- FRMD5 (FERM domain containing 5)
- SYT11 (synaptotagmin 11)
- TREM2 (triggering receptor expressed on myeloid cells 2)
- SLC1A3 (solute carrier family 1 member 3)
- TTYH1 (tweety family member 1)
- QKI (QKI, KH domain containing RNA binding)
- GDF1 (growth differentiation factor 1)
- DPYSL2 (dihydropyrimidinase like 2)
- RNASE8 (ribonuclease A family member 8)
- OR5W2 (olfactory receptor family 5 subfamily W member 2)
- MAP4K4 (mitogen-activated protein kinase kinase kinase kinase 4)
- HEPACAM (hepatic and glial cell adhesion molecule)
- ADORA3 (adenosine A3 receptor)
- SLC35G3 (solute carrier family 35 member G3)
- LY86 (lymphocyte antigen 86)
- PALD1 (phosphatase domain containing paladin 1)
- OR4K2 (olfactory receptor family 4 subfamily K member 2)
- ATP1B2 (ATPase Na+/K+ transporting subunit beta 2)
- CSF1R (colony stimulating factor 1 receptor)
- FEZ2 (fasciculation and elongation protein zeta 2)
- SCRG1 (stimulator of chondrogenesis 1)
- GNA12 (G protein subunit alpha 12)
- FCGR1BP (Fc gamma receptor Ib, pseudogene)
- MLC1 (modulator of VRAC current 1)
- LLGL1 (LLGL scribble cell polarity complex component 1)
- PMP2 (peripheral myelin protein 2)
- CTNND2 (catenin delta 2)
- NIM1K (NIM1 serine/threonine protein kinase)
- SCHIP1 (schwannomin interacting protein 1)
- GOLGA6C (golgin A6 family member C)
- PCDHGA8 (protocadherin gamma subfamily A, 8)
- GPM6B (glycoprotein M6B)
- P2RY13 (purinergic receptor P2Y13)
- MAP7D1 (MAP7 domain containing 1)
- CYLC2 (cylicin 2)
- IL38 (interleukin 38)
- NMB (neuromedin B)
- DTNA (dystrobrevin alpha)
- GSDME (gasdermin E)
- GFAP (glial fibrillary acidic protein)
- SEPTIN7 (septin 7)
- VSIG4 (V-set and immunoglobulin domain containing 4)
- HEPHL1 (hephaestin like 1)
- TAAR5 (trace amine associated receptor 5)
- THSD1 (thrombospondin type 1 domain containing 1)
- MAP4 (microtubule associated protein 4)
- SNN (stannin)
- HEPN1 (hepatocellular carcinoma, down-regulated 1)
- SH2D5 (SH2 domain containing 5)
- MIR9-1HG (MIR9-1 host gene)
- CSMD2 (CUB and Sushi multiple domains 2)
- ARHGEF4 (Rho guanine nucleotide exchange factor 4)
- FJX1 (four-jointed box kinase 1)
- CAB39 (calcium binding protein 39)
- FEZ1 (fasciculation and elongation protein zeta 1)
- GALNT15 (polypeptide N-acetylgalactosaminyltransferase 15)
- VSIR (V-set immunoregulatory receptor)
- FPR1 (formyl peptide receptor 1)
- RFX4 (regulatory factor X4)
- DCLK2 (doublecortin like kinase 2)
- PPP2R2B (protein phosphatase 2 regulatory subunit Bbeta)
- SIGLEC8 (sialic acid binding Ig like lectin 8)
- KCNN3 (potassium calcium-activated channel subfamily N member 3)
- FMN2 (formin 2)
- OR9Q1 (olfactory receptor family 9 subfamily Q member 1)
- GPM6A (glycoprotein M6A)
- JAM2 (junctional adhesion molecule 2)
- PRNP (prion protein (Kanno blood group))
- GPR34 (G protein-coupled receptor 34)
- P2RY12 (purinergic receptor P2Y12)
- CADM4 (cell adhesion molecule 4)
- BAALC (BAALC binder of MAP3K1 and KLF4)
- KRT14 (keratin 14)
- PLD4 (phospholipase D family member 4)
- KIF1B (kinesin family member 1B)
- FSCN1 (fascin actin-bundling protein 1)
- KRT6B (keratin 6B)
- SLC35G4 (solute carrier family 35 member G4)
- RNASE7 (ribonuclease A family member 7)
- LIX1 (limb and CNS expressed 1)
- C3AR1 (complement C3a receptor 1)
- GAL3ST4 (galactose-3-O-sulfotransferase 4)
- TUBB2A (tubulin beta 2A class IIa)
- KCTD11 (potassium channel tetramerization domain containing 11)
- FGF1 (fibroblast growth factor 1)
- CERS1 (ceramide synthase 1)
